Disease: Bethlem myopathy
Species: Danio rerio
Database: Alliance of Genome Resources disease annotations
Description: A congenital muscular dystrophy that is characterized by myopathy and joint contractures that progresses slowly.
Identifier: DOID:0050663
Synonyms: benign congenital muscular dystrophy; Benign Congenital Myopathy with Contractures
Parent terms: is a Contracture; is a Collagen VI-related Myopathy
Child terms with annotated genes: Bethlem myopathy 1A (2); Bethlem myopathy 1B (1); Bethlem myopathy 1C (1); Bethlem myopathy 2 (2)
Evidence codes: TAS traceable author statement

Associated genes (1):
- col6a1 (collagen, type VI, alpha 1): implicated, TAS (ama605003) PMID:26221953; TAS PMID:20338942

Further genes annotated to more specific terms (4):
col12a1a, col12a1b, col6a2, col6a3
